Gene set: V, left, paravermis
Species: Homo sapiens
Database: Harmonizome dataset Allen Brain Atlas Adult Human Brain Tissue Gene Expression Profiles
Set type: tissue
Association: gene-tissue associations by differential expression of gene across tissues
Measurement: gene expression by microarray

High expression (1644):
ZIK1, MKRN2, SCNN1G, PGCKA1, STAC3, H2BC5, H2AC25, FGF20, MNAT1, LINC00900, LOC100129138, H2AC8, ZNF556, H2BC15, PKN3, COQ8A, DGKD, CST6, MAF, MACROH2A2, H2BC10, DDX39B, DNAH11, ZNF534, H2BC8,
HTR5A, KLHL28, CAPN5, KCND2, HCG4B, RPS4X, NFX1, TRIM28, TSPAN1, UCK1, MICA, EIF3L, PCSK9, VSIG8, MAB21L1, LOC648771, ARHGAP4, HSD17B11, LAMC2, ZSWIM1, LOC728175, GRIA4, R3HCC1L, LINC02078, ZFP30,
METTL13, GABRA6, TNPO3, ZNF282, ING3, KDF1, TPCN2, MICU1, TTI2, LOC554206, CASP12, FOSL1, BARHL1, MALT1, CYB5A, SSU72, H2BC21, ZNF331, FAM110B, ZNF418, FUT2, SMCP, PDC, ZNF232, TGFB1I1,
LIMA1, SNORD14E, CA10, LPCAT3, ZNF671, HSD17B13, KCTD2, YY2, EPG5, CBLN3, HNRNPA1P35, CRTAM, DDX31, ZSCAN16, SPATA9, P4HB, H2BC26, EPHB3, ZNF296, SLC10A5, FRS3, LOC100133299, ALG10B, MATCAP2, PIGS,
ZNF343, TRIM3, GRWD1, GYS1, PCDHAC1, ZHX3, ACSBG2, SLC46A2, KRT8P45, CD40, DHX9, RPL14, SF3B1, USP19, UCKL1, JADE1, AFTPH, EPB41L4A-AS1, CASP3, BTG1, RSL1D1, MICB, MBTPS1, NFKBID, H2BC9,
UBC, LOC731157, POLR1D, C20orf203, YJU2, AFAP1L2, SGF29, FBXL6, IGBP1, TMSB15A, CGRRF1, ZNF776, SAC3D1, CA4, POLE, ANKRD18B, RNF34, RPS7, CERKL, VIPAS39, H3C1, MRGPRF, TM9SF2, GIT2, KRTAP4-2,
SPMIP4, PIK3R3, CHRNE, KCNK10, ELL3, TRABD2B, PSD3, LRRN4CL, RPL10L, ZC3H12A, PCGF3, PCBP3, TBC1D2B, INTS11, POLE3, ZSCAN31, EGR4, PAXIP1, GALNT13, TTF1, SH3BP1, BFAR, TMEM61, EIF3E, PLAGL2,
GTF3C4, BANK1, DDX23, ADAM22, SMNDC1, CCT3, ABHD6, CNOT2, CPN2, C5orf46, NBEAL2, FAM226A, CNTN6, NOA1, MEN1, ERRFI1, YAE1, SMPDL3B, SALL4, TRIM55, C11orf52, FBXO4, TRAF2, TMEM109, GPAT4,
ATP6V1G2, SNRK, XKR8, STK17B, NACA2, ISG20L2, ENO2, PLD5, NFYC-AS1, MPP7, ZNF740, H3C3, SAMD14, KCTD6, GNE, STK38, TENT4A, DNAJC12, H2AC16, HOGA1, RBM38, ZNF45, MFAP3, MCU, COG4,
FGF5, KAZN, RMP64, ZBED8, GSE1, KDM2B, ZNF136, PDK2, SLC68A1, MBTPS2, ARHGEF39, GALNT12, GPBP1, SND1-IT1, H2AC7, LOC440311, MAP3K12, ZNF876P, RPL4, CCNE1, SLC26A6, SLC75A1, ANGPTL7, MCPH1, ZKSCAN7,
H2BC14, ASXL2, USP49, CRHR1, LOC401010, RPL13AP6, APOO, KCNK9, CARS2, ZSCAN9, ST7, BAG5, GPR137C, KLF11, ZNF250, MED24, RSF1, RPL7A, ZNF827, SLC35F3, GTF2F1, TCF19, MAGEE2, RMND5A, SF3A3,
LOC157562, NOL11, CARMIL1, CCDC18, DTX1, LRCH1, H2AC4, ZNF142, TSHZ1, INTS10, TRIM52, RPL7, ADAM9, DUSP5, POLA2, ZNF200, PM20D2, DEDD2, ZNF79, PPP2R5B, FTSJ1, RPL18, CLSTN3, GALNT4, H2AC11,
INPP5J, RBM4B, HACD1, FAM13A, MFAP1, NGLY1, PCBP2, CCNQP1, CTDSP2, PCDHGB8P, MLLT10, NCOA5, ALOX5, EIF4B, MTERF2, CLK2, NBPF11, DCP2, PDE4DIP, PRIM2, MTCL1, EDC4, ARSG, ACKR1, ALDH1L2,
KDM4C, RBMX, PDXDC2P, SLC19A2, EOMES, RPS3A, GRM1, CNOT10, INO80D, RIC1, LGALS3, ACBD6, ZNF304, RNF148, DNASE1, ABHD16A, NHEJ1, GINS1, RFC3, NRXN3, DNAJB12, INTS6, DDIT4, LETM2, PPARG,
CBLB, ELOVL3, EIF4ENIF1, IQSEC3, HNRNPA1P33, TSC22D3, LINC00526, MSMP, MAP2K6, SUSD6, DNASE1L3, PCDHGC4, USP15, KLF9, SLC27A3, NFKBIE, PCDHGA11, TRAPPC2, MCM2, PIP5KL1, FAM27E5, BRWD3, DEPP1, C10orf62, AGFG2,
SNRNP48, IER2, ZNF507, CEP250, DEDD, WHR1, ANP32A, UHRF2, GPHRB, FSTL5, REV1, ZNF677, CUZD1, FBXO31, LSM6, NAB2, ARHGAP9, GRID2, RPL13AP5, HNRNPA3, STAM, PNRC1, RSBN1, NRDE2, GTF2E2,
KTI12, SUPT6H, ZDHHC7, OSER1, ZNF337, CCHCR1, KLHL20, HPCAL1, EDEM2, CCDC136, PGM1, ZNF57, FOXO3, RPS6KB2, PPM1D, GGA1, NBPF15, MAD2L2, MPZL3, NOP53, SLC24A5, MNS1, EEF1G, ZNF521, RBL1,
PAFAH1B3, NAA60, HAUS5, SIRT7, ZNF426, GFOD2, CAMSAP1, PREB, ZNF566, LINC00115, KAT7, PRSS55, ZNF134, SOCS5, SNHG7, CALML4, MMP24, HELQ, MXD4, NR3C1, TBC1D3F, ZNF76, KDM4B, HNRNPA2B1, ROR1,
KRT18P65, IBSP, FLYWCH1, SF3B3, LIPI, SOX4, H2BC11, ZBTB34, CPNE1, NTM, LIN7C, CDC25B, BLMH, ELP1, HNRNPA3P1, SART3, PYGB, ARMC8, RNF8, TBC1D3, SLC71A3P, CCT7, SLC35A3, CBLN1, LOC646127,
PTEN, DNMBP, RALGAPB, MIGA2, CCSER1, ZNF653, CKMT1B, UIMC1, USP44, AIP, ZNF525, IFNE, NIPAL3, ATOSA, CHAD, CCNG2, SIAH2, CXXC1, LINC01530, TMEM178A, IKBKG, USPL1, UNCX, VWC2, DAB1,
ELMO2, FAM156A, SKOR1, POLR2D, METTL24, TMEM62, PIAS1, CROCCP2, H2AC13, RBM23, LOC285074, PRPF38B, CCNJL, CLVS2, SCMH1, NAB1, UBA2, AMBRA1, BRPF1, DEGS2, SNHG8, OR10K1, TRIR, RAB33B, LOC81691,
LNX2, CATSPER2, RAPGEF6, SNRNP200, LTA4H, LOC100130093, MGARP, RAB43, HDAC8, RBM15, JMJD1C, ANKHD1, TTC7B, EIF3D, RPL15, EXO5, PAPPA2, CHN2, IQSEC3P3, LOC401805, H4C1, RPL13, MREG, ANK1, RPL12,
RASSF1, UNC80, ZNF207, SS18L1, NUP58, SKI, APOBR, UBAC1, NBPF1, DRG1, SEPHS1, BDKRB1, AKAIN1, GTPBP2, SPEN-AS1, SECTM1, MBTD1, NUP98, PMS1, ZIC5, MARK3, TOP3A, SETDB1, CTCF, AQP3,
MTCL2, AKAP9, MEX3C, BICD1, MROH8, SFRP1, MKNK2, ZNF564, SNHG17, ENO3, SMG1P1, H4C8, FOXN3, PRH1, H3C13, EGFL8, AP4B1, TOP6BL, TTC17, BEND7, FLJ42393, PHACTR4, PPP1CC, CHRD, BBS10,
ZIM2, POLR1E, GALNT9, FSD2, LOC100287430, ZXDB, TCAM1P, SNCAIP, B4GALT1, GFPT2, HNRNPA1, GARNL3, RNF103, SLC45A1, PER3, TPRKB, RPL36AL, USP3, DNTTIP1, TBC1D20, C20orf173, CBLL1, FGF14, IL7, DHX38,
PDZK1, CIDEB, BCL2L1, DHX35, RPS8, TAF5, RAF1, ZNF767P, RRM1, TIAM1, CKS2, ZFY, CUL3, CCDC85C, TMEM163, TRIM11, ZFYVE28, MAP3K9, FAM120B, PARP16, PHKG1, ZSCAN22, JUN, NRK, PABIR1,
TLL1, VPS72, NOVA1, SDHAP1, KBTBD4, ZNF222, EDRF1, ESPNL, SEPTIN9, KAT5, LOC100132705, PCDHB15, KCTD14, YTHDC1, AKAP8L, MEPCE, GPRC5C, FKBP14, CSNK1A1, PRPF6, RPS6KB1, E2F4, BMS1P20, NFRKB, MINDY2,
SMARCD2, RACK1, LRRC47, NUP188, PCF11, CHD1, FEM1C, DDX47, TOP2B, SHMT1, PTPN2, OXCT2, ACD, YEATS4, ATL2, KRT18, LCAT, CLCN2, RRAD, GFRA3, BRAT1, GCNT2, PDRG1, ZNF451, CYP2A13,
ELP4, RTL5, CHAF1B, ANAPC10, CCDC183, TBC1D22B, TNFSF4, GNPNAT1, RBFOX2, LIN7A, H3-5, CLP1, ZDHHC2, MXD1, EIF4A3, SH3GL2, HPS4, RANBP10, NGDN, NEU1, TRIM72, RETREG3, ALG2, LOC441728, WSCD2,
ZNF821, ZIC1, SRSF3, MINAR1, MYO1C, BTD, RASSF7, MGAT4B, SNRPN, NSD1, AP1G2, LINC00667, BEST3, PLCG1, SNRPB, LEO1, ZNF514, RPL35A, ARHGAP29, KCNRG, NUP205, ZFAT, ZNF506, MRAP2, INTS4P2,
RIOK2, ALAS1, ST8SIA5, ZNF630, THPO, NEBL, LURAP1L, PECR, H3Y1, ZBTB38, CRAMP1, ATF7, XRN2, ZFPM2, BMP4, ZNF586, RAX2, PRORSD1P, SNX15, POMT1, RFESD, LOC100288315, FAM131C, KIF25, AGAP9,
NKTR, DNAJB5, MAP3K21, ARMC7, KANSL2, ZNF248, MZF1, RNF122, LCOR, TPRA1, LOC100131289, DDX46, APMAP, COL27A1, BRD9, FBXW4P1, PLA2R1, ZSCAN26, LOC100129104, CREB1, H1-10, CBS, SLC22A5, HINFP, FCRL6,
HELLS, FBXO5, ESYT3, LOC100128174, NELFCD, ST6GALNAC4, TIMP4, C11orf58, SRSF10, CYB5R4, TBC1D23, SPSB3, HNRNPM, CEP68, GNPAT, CTDSPL, ADAMTS5, TERF1, LOC100133920, H3-3B, YY1AP1, HEXIM2, RELN, DACT1, GOLGA8A,
PCDHGB6, NUP54, MGC27382, CCDC22, H3C8, PPIP5K1, LMAN2L, COL13A1, DGAT1, HNRNPD, ACTL6B, PPFIA1, CLIP1, SEPTIN7P9, RNF144A, HNRNPA0, E4F1, ZNF442, LXN, PALB2, RPL3P2, EIF2S3, LINC01560, NR6A1, DESI2,
CCDC116, ENPP3, ZNF439, HAUS3, ZNF528, ZNF408, ZNF230, MATCAP1, IRS1, SMG7, C2CD3, PRKAB2, CCDC28B, SNORA70, ERCC5, CCDC107, SMG1, SCN2A, TEX30, PCDHGB7, AQR, BANP, PCK2, SYCP1, RNASEH2A,
TMEM25, EPM2AIP1, EXOSC8, ZNF879, EEF1DP3, SS18L2, TRIM68, ABLIM3, IFFO2, ZNF782, ENPP1, FAM184A, UBAC2, PARD6A, ETV1, POLR2H, COQ8B, PHC2, APPL1, PLEKHH3, METTL3, WRAP53, CCDC144NL, EIF2A, PRRC1,
NRG2, ZNF266, SYNE2, PURG, IL16, DCAF15, NFIA, AKT1, VPS13B, TCEA2, CLUHP3, RBM12, TARBP2, DEPDC5, ZBED5, NME6, RHBG, USP28, CNPY1, SMCHD1, KIF1B, SLC22A31, CHD9, SFXN3, DPF3,
IRF6, DIS3, NOL12, ZSCAN21, TSTD2, DNAJC3-DT, KPTN, USH1G, PAXIP1-DT, CIC, MED23, CYAT1, SETX, GATAD2B, B3GAT3, ZSCAN25, CPSF4, TMEM161B, PLEKHO1, PKLR, NRXN2, SLC26A2, XYLB, SPIN3, SUFU,
OR8H3, KIF20B, TMSB15B, PAX6, ACVR2B, WIPI1, RAD21, PDE3B, ZRSR2, PROSER1, CTNNBIP1, PI4KB, BARHL2, FAM193A, PKD1P1, ZP1, FABP7, SUMO2, MED30, ZSWIM5, LOC346329, BAGE, COMMD3, CNOT6L, SPSB2,
SDF4, ELMO3, ODF4, DND1P2, SCUBE2, ZNF836, TRMT1L, CCDC89, C17orf58, CDC23, CEP83-DT, CHAMP1, HMCES, SMC1A, PRCD, SUMO4, BCAR1, SRGAP3, CASP8AP2, ZIC2, ZNF175, CHD4, PHAX, SYNDIG1, KCNJ3,
RGL2, RRN3P1, ZNF526, FAABTP, RAB37, PRSS33, WAC, SMPD2, THAP11, TMEM129, ANKRD12, TLE5, CA1, TNF, STAG1, SNIP1, BCL2A1, GKAP1, ZNF347, ATF1, ZNF501, KMT5B, MTF2, ZNF589, CLOCK,
CKMT1A, MTRF1, FOXJ2, CRK, TRAPPC11, NXF1, ULK3, XPNPEP1, ZNF256, SFXN2, PTPN18, BDH1, CEP85L, ADRM1, NUAK2, SLC25A41, RLF, TSPAN9, EPHB1, INTS4, RALGAPA1, PSMD9, TRRAP, KLHL9, PELI2,
PAN3, POLDIP3, MAGOHB, DCAF10, EPC1, TMEM81, CD2AP, PCDHA11, STK10, NDUFA10, PUM2, ADAMTS18, CADM3, ZNF669, EEFSEC, ST7-OT3, SNHG29, LOC649294, TDRD6, RBM7, LUC7L2, THOC3, PLGLB1, BCAT2, THOC5,
HIPK1, SLC25A44, TRIB3, NDP, CPSF6, PISD, ITPRIPL1, SELENOK, GTF2A1, BCL6, P2RX4, ZC3H11A, SPOP, IQCC, GPT, CSTF2, TP53TG3, YEATS2, SCLT1, RIC3, TRA2B, ZFP91, PPAN-P2RY11, PRPF8, NR1D2,
ZNF180, DGKE, CYP2R1, AMDHD1, SUZ12, LOC441204, EPB41, MED17, ETV2, NEUROD1, GOLGA2P5, BGLAP, ZNF454, ELAVL3, SHF, GLIDR, PLK5, TRIM62, PAXX, RSAD1, NXT1, EEF1A1, BMP1, SPMIP10, GNB5,
PCM1, TTLL1, DCLRE1B, VPS26A, IFNLR1, RAB3IP, DIDO1, ANKZF1, RGS11, BUB1B, TXNRD2, FAM76B, CAMK4, ZNF493, SMDT1, TELO2, SASS6, PDLIM1, DUSP12, CDH18, EIF2B4, FASN, ZNF143, RPL17, RBM8A,
POLH, PHTF1, JRK, AGAP4, C1orf220, USP42, INTS8, CHIC2, ZIC3, LOC151174, DENND4C, KCNJ12, LOC253842, DHPS, PATJ, PPP4R3B, GAS5, TMEM229B, SH3BP5, ABT1, CDH15, IGSF21, PAK5, TIMP1, FHIP1A,
CATSPERQ, DIPK2A, HCG4, KIAA0087, CA9, CCDC142, RPS11, TRIM9, SNRNP35, SPATA7, STXBP5L, SRSF11, CCNL1, FANCM, LDAF1, SMAD1, FBL, TRAK1, EZH2, MGAT2, PCDHA8, SMYD4, ILF3, TPR, ZNF430,
ATRIP, EEF1D, CRY2, PRIM1, KIAA1586, PRSS30P, TUBB4A, CASP6, CIAO3, HNRNPH1, PHF20, ARHGEF33, MTHFS, PLCL2, FIZ1, WDR89, POMGNT2, PHKA2, EIF3LP3, H2BC17, PPP4R3A, EZH1, ZNF576, PLEKHA8, MACO1,
PHIP, MASP2, ZIC4, OBSL1, C8orf58, RPL11, RRAGD, UBASH3B, ZNF792, MEIS1, TENM1, PCDHA1, FKBP7, GPX7, IGLL3P, ARID2, ALPL, TUBE1, DROSHA, SEPHS1P1, TOP1, GBA2, PLGLB2, ZCCHC4, SNW1,
EXPH5, TMPO, NXPH3, HNRNPA1P12, CCDC144A, XKR7, CEP295, LOC100131471, AQP7, USP45, NAT9, GRIK2, ZNF219, ARVCF, LYN, PCBP1, SLC25A42, VPS45, PGBD3, USP47, PGM5-AS1, ZNF320, KHK, MMP9, GPLD1,
RDH13, MRNIP, SLC26A5, TARDBP, KCND3, PIGZ, ZNF30, METAP2, MYT1, ZNF644, TRAPPC8, STK11, MTHFD1L, SYNGR4, SPRY2, ATP4A, UNC45A, RBM4, ZNF490, CDIPT, NUP160, H4C3, KCNK1, PRC1, PAN2,
NUP153, VEPH1, PLCH2, FLJ37201, POLR1H, ZBTB46, C14orf132, SHMT2, OR13J1, CUL7, RAB26, TMEM145, ELK1, RPL22, PYCARD, ALG6, LOC649305, NAA40, CBR3, CTSF, ABCD2, MALAT1, ABCC10, CRTC2, CADPS2,
POLB, H4C5, LOC100130700, CEP76, PXN, RPL6, TBL2, LYSMD1, MCM8, CLK2P1, HERC2P4, KCNK12, FLT3, QRICH2, RBM27, ZNF317, COG2, DHDDS, C2orf15, IP6K2, SNHG1, PYDC1, TRIM17, ZNF28, TMEM128,
SRCIN1, RPS21, H2AC21, H2AC15, MICU3, RC3H1, LOC100129616, ST20, ZBTB6, DENND4A, MAF1, ABHD14A, RPP14, P3H3, CDK13, ZNF281, C14orf93, RARS2, RNF40, KBTBD7, ANKS6, SETD2, ZNF800, ZNF468, EXOSC10,
ZBTB14, MRPL45, GNRH1, JTB, DRAP1, BTF3P11, ZNF567, SELENOO, ZC3H18, OBI1, OIP5-AS1, CCT2, ARL17A, SLC29A2, MORC3, FAM153A, RALGDS, NRG4, JMJD7, FANCE, RFWD3, FREM1, LOC100287049, MYNN, ZNF335,
H2BW4P, HCG27, RFX7, ASB7, MCTP1, SERBP1, H2BC6, CATSPER2P1, IDUA, TRIM32, LINC01003, MPV17L, NSD3, SLC25A27, SMC3, HDDC2, ICE2, CCDC110, ZNF12, ZNF700, STRIP1, ZNF702P, HNRNPDL, POLD2, GUCA2B,
SALL2, NACA, CNNM3, PGM2, GPSM1, TXNDC11, THAP7, MB21D2, MRPL39, HS3ST1, LOC100289230, PPP6R3, FRY, TENT4B, BDKRB2, EML5, ZNF148, ZUP1, IPO5P1, FLCN, NKAPD1, ZFAS1, RBM14, CIART, CDH7,
NMRK1, GABPB1-IT1, REL, DGKG, ARID4B, GPR107, RPS6KA4, FCSK, USP32P2, WRAP73, GOLGA6C, ARRDC1, GRIN2C, ZFP82, VMA12, NCAPD3, SRRT, ZNF600, GRM4, ZNF747, SINHCAF, SLX4, FAT2, GMPS, XBP1,
FBXL5, CLCNKA, PTX3, TNK1, MTPAP, GNG13, ASCC1, SETD6, MIIP, DUS1L, PCOLCE, TTC31, MRI1, CPEB4, CDK8, PRR35, PDPR, CNBP, LDLRAP1, NAAA, TEX10, SMAD4, SLC25A43, MGC16142, FAAH2,
TIA1, ZNF484, STIP1, HID1, H2BC7, ERCC6L2-AS1, CCDC148, ZNF546, RBCK1, ULK2, ATP2A3, PRUNE1, CPSF1, PPA1, BAK1, ANKRD36C, BIVM, SREK1IP1, PCBP4, EMSY, POU5F1, DVL2, GEMIN4, NANOG, FPGS,
TTTY6B, IER3IP1, SMC5, DND1P1, CDHR3, CCDC12, DHX29, GRM6, MORC2, LOC730268, AFG2B, BAZ2A, CNOT6, SETD1A, DNM3, KLHL3, COL19A1, RAB28, SLC15A4, NEIL1, NPAS4, COQ3, ZNF660, SARM1, SEC24A,
DDX56, CD14, LINC00473, INTS4P1, TSNARE1, SSH3, FAM106A, WDR33, ZNF709, DEK, ZNF133, PSMD6, TRIM4, ITPKC, ZBTB48, ZNF160, RPS6KL1, C16orf86, SEMA6C, PTGR3, DBP, FGFR1, BEND3, XIRP1, GPRIN3,
ZFP2, LOC493754, LOC150776, CCDC117, TRMT2A, C3orf62, NDST3, HNRNPA1L2, BTBD3, SMPDL3A, PGM5, LIN9, UAP1, CPLX4, PRAG1, PDK1, FXR2, ZNF34, KCNAB3, EHD1, PWP1, CNOT3, SLC26A10P, SYF2, SPRY3,
DHRS13, GALNT7, DCLRE1C, ZNF578, CDH22, HGC6.3, GTF3C2, RBM39, SLC16A13, HSPA1B, MYEF2, PRKAB1, TSC1, EIF2B1, NUP88, KRT24, UBN1, LHFPL6, ZNF699, C16orf89, ZNF670, H2BW2, NCOA6, ANAPC16, GCOM1,
HOOK1, ZNF17, TIMM9, TMUB2, DCPS, AMT, HAUS8, DRAM2, MORC2-AS1, ZNF496, BICRAL, PPP2R2D, CDC7, ABCD4, PSIP1, HMGXB4, NUP85, C2orf42, ZNF433
